Set: Cisplatin
Species: Homo sapiens
Database: Harmonizome dataset DrugBank Drug Targets
Description: A diamminedichloroplatinum compound in which the two ammine ligands and two chloro ligands are oriented in a cis planar configuration around the central platinum ion. An anticancer drug that interacts with, and forms cross-links between, DNA and proteins, it is used as a neoplasm inhibitor to treat solid tumours, primarily of the testis and ovary. (Chemical Entities of Biological Interest Ontology, CHEBI_27899)
Link: http://www.drugbank.ca/drugs/DB00515
Set type: drug
Association: protein-drug associations by manual literature curation
Measurement: association by literature curation

Genes (25):
- ABCB1 (ATP binding cassette subfamily B member 1)
- ABCC2 (ATP binding cassette subfamily C member 2)
- ABCC3 (ATP binding cassette subfamily C member 3)
- ABCC5 (ATP binding cassette subfamily C member 5)
- ABCC6 (ATP binding cassette subfamily C member 6)
- ABCG2 (ATP binding cassette subfamily G member 2 (JR blood group))
- ATP7A (ATPase copper transporting alpha)
- ATP7B (ATPase copper transporting beta)
- BCHE (butyrylcholinesterase)
- CYP2B6 (cytochrome P450 family 2 subfamily B member 6)
- CYP2C9 (cytochrome P450 family 2 subfamily C member 9)
- CYP4A11 (cytochrome P450 family 4 subfamily A member 11)
- GSTM1 (glutathione S-transferase mu 1)
- GSTP1 (glutathione S-transferase pi 1)
- GSTT1 (glutathione S-transferase theta 1)
- MPO (myeloperoxidase)
- MT1A (metallothionein 1A)
- MT2A (metallothionein 2A)
- NQO1 (NAD(P)H quinone dehydrogenase 1)
- PTGS2 (prostaglandin-endoperoxide synthase 2)
- SLC22A2 (solute carrier family 22 member 2)
- SLC31A1 (solute carrier family 31 member 1)
- SLC31A2 (solute carrier family 31 member 2)
- SOD1 (superoxide dismutase 1)
- XDH (xanthine dehydrogenase)
